Organism: Caenorhabditis elegans
Source: WormEnrichr library GO Biological Process GeneRIF Predicted zscore
Set type: genes predicted for the term from their co-expression with genes already linked to it

Genes (200):
mfsd-6, kin-2, F19C6.3, F21D12.3, cmk-1, Y54G2A.26, mec-1, lron-5, slo-2, dmsr-8, srsy-2, tom-1, sad-1, sbt-1, rgs-6, tent-5, pghm-1, bam-2, apt-9, Y64G10A.7, H11E01.3, gbb-1, nssp-70, unc-1, bug-1,
kcc-2, gpr-158, camt-1, K05F1.6, pitp-1, egl-19, C34F6.10, exp-2, T28D6.4, kvs-3, twk-2, Y43F8C.3, ZC581.9, unc-7, xbx-5, rimb-1, pll-1, lgc-39, sipa-1, unc-103, lfi-1, unc-16, gbb-2, unc-64, ckr-2,
gpa-7, lin-2, madd-4, pde-4, glc-3, pde-1, nlp-14, mca-3, unc-18, unc-14, clh-2, marc-5, Y73F8A.5, unc-41, abts-3, egl-10, cest-19, daf-5, prhg-1, olrn-1, arcp-1, lgc-58, unc-43, unc-53, C03H5.6,
F10E7.9, unc-77, dgk-1, H10E21.5, glb-25, dop-5, unc-73, pdfr-1, lgc-56, DH11.5, F20D6.8, ptp-1, unc-79, frm-8, seb-3, jnk-1, rhgf-1, tax-6, gar-2, W05H12.1, ZK265.7, rab-3, kin-1, npr-28, plc-1,
egl-21, twk-17, nhr-1, lad-2, lec-3, F28E10.1, zfh-2, npr-2, nrx-1, flp-9, unc-44, cpna-5, ida-1, unc-36, tpa-1, plx-2, ilcr-1, ncx-4, unc-13, cha-1, sul-2, daf-37, ptl-1, cdka-1, nca-2,
T12A7.2, gfrl-1, npr-16, unc-80, tbc-16, frm-3, C29H12.6, unc-51, cdh-1, unc-104, unc-25, lim-9, ptp-3, eat-4, nep-11, flp-1, egl-2, unc-2, B0198.3, jac-1, mig-39, pde-3, dop-2, hif-1, clip-1,
amt-3, fmil-1, egl-8, tyra-3, ubc-17, tag-180, jip-1, unc-10, trk-1, rbf-1, lev-10, gpcp-1, dmsr-1, F32B5.7, kcnl-1, dyn-1, VM106R.1, C26D10.6, nhr-45, hda-4, cab-1, lin-14, F54G2.1, snt-4, unc-9,
mpz-1, syg-1, acy-2, klp-4, dgk-5, nrsn-1, glr-1, K09E4.4, dgk-3, mgl-3, aexr-3, exc-7, aex-3, ncs-2, T28D6.5, unc-58, syd-1, lge-1, trp-2, slo-1, qui-1, nep-21, kcnl-3, K02F2.5, rpy-1

Set: Golgi vesicle transport (GO:0048193)
